Organism: Homo sapiens
Source: Harmonizome dataset GeneRIF Biological Term Annotations
Set type: biological term
Association: gene-biological term associations from literature-supported statements describing functions of genes
Measurement: association by literature curation

Genes (10):
YY1 CXCL12 MATK SNCB CSK CXCR4 CDKN1A SRC ERBB2 SNCA

Gene list: chk
